sulfotransferase activity
Drosophila melanogaster, Gene Ontology annotations

Catalysis of the transfer of a sulfate group from 3'-phosphoadenosine 5'-phosphosulfate to the hydroxyl group of an acceptor, producing the sulfated derivative and 3'-phosphoadenosine 5'-phosphate.

Identifier: GO:0008146
Synonyms: sulphotransferase activity
Parent terms: is a transferase activity, transferring sulphur-containing groups
Child terms with annotated genes: N-acetylglucosamine 6-O-sulfotransferase activity (2); protein-tyrosine sulfotransferase activity (1); proteoglycan sulfotransferase activity (6)
Aspect: molecular function
Evidence codes: IBA biological aspect of ancestor; IDA direct assay; IEA electronic annotation; IMP mutant phenotype; ISS sequence or structural similarity

Genes annotated directly (8):
- CG13937 (uncharacterized protein): enables, IEA; IBA
- CG14024 (uncharacterized protein): enables, IEA; IBA
- CG31743 (uncharacterized protein): enables, IEA; IBA
- pip (pipe): enables, IMP PMID:16049108; IDA PMID:19540119; IEA; IBA
- St1 (Sulfotransferase 1): enables, IDA PMID:18256476; IEA; IBA
- St2 (Sulfotransferase 2): enables, IEA; IBA; ISS PMID:18256476
- St3 (Sulfotransferase 3): enables, IDA PMID:18256476; IEA; IBA
- St4 (Sulfotransferase 4): enables, IDA PMID:18256476; IEA; IBA

Genes annotated directly: enables, IEA (7):
CG31637, CG9550, Hs2st, Hs3st-A, Hs3st-B, Hs6st, sfl

Further genes annotated to more specific terms (1):
- Tpst (Tyrosylprotein sulfotransferase)
